Cardioembolism (high-risk/medium-risk)
Homo sapiens, DisGeNET, all sources

UMLS: C4699508
Class: Disease or Syndrome

Score below 0.1, mostly text-mined (16):
CCR5, CYP2C19, GLA, IL1A, IL6, MTHFR, NPPA, PDE4D, PLAT, SLC4A1, SPP1, VWF, PLA2G7, KL, MIR150, ZFAS1
